Organism: Mus musculus
Source: CellMarker 2.0
Tissue: Undefined
Condition: normal

Marker genes (7):
- Siglech (sialic acid binding Ig-like lectin H): reported as Siglec-H; company (PMID )
- Ptprc (protein tyrosine phosphatase receptor type C): reported as CD45R; company (PMID )
- CD289: company (PMID )
- Tcf4 (transcription factor 4): reported as E2-2; company (PMID )
- CD287: company (PMID )
- Irf8 (interferon regulatory factor 8): company (PMID )
- Bst2 (bone marrow stromal cell antigen 2): reported as CD317; company (PMID )

Cell type: Plasmacytoid dendritic cell, Undefined
Cell Ontology: CL:0000784
